Organism: Homo sapiens
Source: Harmonizome dataset HMDB Metabolites of Enzymes
Set type: metabolite
Association: protein-metabolite associations by manual literature curation
Measurement: association by literature curation

Genes (34):
PNPLA3, APOA1, MTTP, DGAT2, APOE, CEL, CPT2, MOGAT1, APOA4, SLC27A1, CD36, PNLIPRP1, PLB1, LIPG, CPT1A, DGAT1, CES1, PNLIPRP2, LIPE, LIPC, CETP, APOA5, LIPF, LPL, APOB,
MOGAT2, PNLIP, APOC3, PNPLA4, LIPA, CPT1B, P4HB, MGLL, MOGAT3

Gene set: TG(18:2(9Z,12Z)/18:1(11Z)/18:4(6Z,9Z,12Z,15Z))
Link: http://www.hmdb.ca/metabolites/HMDB52540
